Organism: Danio rerio
Source: FishEnrichr library GO Biological Process GeneRIF Predicted zscore
Set type: genes predicted for the term from their co-expression with genes already linked to it

Genes (89):
elavl4, atp1a2a, smyd1a, fabp7a, map1b, ngs, camk2g1, cntn1b, cdk5r1b, nr2f1a, arnt2, ntrk3a, dmxl2, pvalb7, atp2a1, gabrb2a, lurap1, mef2ca, robo2, fez1, epha4a, col4a5, cacna1aa, slc1a2b, glra1,
ndrg4, slc4a4a, appb, crhb, tnnt3a, foxo3b, mlc1, nr2f2, otx2b, zic1, pax6a, tmod4, mtbl, neurod1, maptb, chd5, clstn1, arhgap1, pth2, mylpfa, mapk8ip3, stac3, slc6a5, cacna1da, apc,
zbtb4, kidins220b, thrb, gsk3ba, ccdc136b, ncs1a, c1qtnf4, gja1b, cacna1ab, olfm1a, pgk1, mef2d, macf1a, cacng2a, kif1b, shox, mybpc2b, LOC101883726, slc17a7a, sptan1, snap25a, chrnd, cplx2a, cav3, scn8aa,
atp6v0cb, slc6a9, vamp2, myo18aa, atp6v1aa, s100b, appa, diras1a, en2a, atp6v1b2b, smyhc1, synj1, fat1a, camk1da

Gene set: neuromuscular synaptic transmission (GO:0007274)
